microRNA set: GO0055008 cardiac muscle tissue morphogenesis
Species: Homo sapiens
Database: miEAA, miRWalk GO mature

microRNAs (21):
hsa-miR-26a-5p hsa-miR-26b-5p hsa-miR-34a-5p hsa-miR-23b-3p hsa-miR-324-5p hsa-miR-449a hsa-miR-296-3p hsa-miR-27b-3p hsa-miR-375-3p hsa-miR-144-3p hsa-miR-326 hsa-miR-10b-5p hsa-miR-335-5p hsa-miR-181a-5p hsa-miR-615-3p hsa-miR-129-5p hsa-miR-24-3p hsa-miR-34b-3p hsa-miR-1-3p hsa-miR-34c-5p hsa-miR-30a-5p
